Organism: Homo sapiens
Source: Enrichr library DisGeNET
Set type: genes associated with a disease
Resource: https://www.disgenet.org

Genes (92):
ABCC8, ACTN4, ADA, AIP, AMN, APOA1, APOE, AQP4, ARHGDIA, B2M, BSND, C20orf181, CALCA, CASP3, CASP8, CASP9, CAT, CCDC88A, CD55, CHD7, CHRNA1, CHRND, CHRNG, CLCNKA, CLCNKB,
COL2A1, COQ8B, CXCL8, DCLRE1C, DIS3L2, EBP, ERBB3, ERCC5, FECH, FGA, GBE1, GLE1, GSR, IL11, IL1RN, IL2RG, IL6, IL7R, INPPL1, INS, KLKB1, KNG1, KRT2, LAMB2, LIG4,
LPIN2, LYST, LYZ, MAP2K6, MAPRE2, MKKS, MMP9, MRPS16, MRPS22, MVK, MYO1E, NLRC4, NLRP3, NPHS1, NPHS2, OXT, PDSS2, PLCE1, PLD1, POMC, PTGS2, PTHLH, PTPRO, RAG1, RAG2,
RMRP, SLC26A2, SLC9A1, SLC9A2, SLC9A3, SOD1, STAT6, TAC1, TIMP1, TNF, TNFRSF1A, TRPM4, TUBB, USP8, VEGFA, VIP, ZNHIT3

Gene list: Edema
